Organism: Homo sapiens
Source: Human Reference Atlas ASCT+B tables
Organ: lymph node
References: Hsu SM, Jaffe ES. Phenotypic expression of B-lymphocytes. 2. Immunoglobulin expression of germinal center cells. Am J Pathol. 1984 Mar;1143:396-402. PMID: 6364822; PMCID: PMC1900414.

Gene markers (3):
- MS4A1 (membrane spanning 4-domains A1)
- CD19 (CD19 molecule)
- HLA-DRA (major histocompatibility complex, class II, DR alpha)

Protein markers (6):
CD45RO+ CD27+ HLA-DR+ CD79a+ CD20+ CD19+

Cell type: Memory B Cell, lymph node
Located in: Primary Follicle; Mantle Zone
